Exertional dyspnea
Homo sapiens, Human Phenotype Ontology gene annotations

Perceived difficulty to breathe that occurs with exercise or exertion and improves with rest.

Identifier: HP:0002875
Synonyms: Exertional breathlessness; Exertional dyspnoea; Shortness of breathing upon physical activity
Parent terms: is a Dyspnea

Genes with this phenotype in their diseases (147):
- BCOR (BCL6 corepressor): Acute promyelocytic leukemia (ORPHA:520, frequent)
- ACTA2 (actin alpha 2, smooth muscle): Familial thoracic aortic aneurysm and aortic dissection (ORPHA:91387, frequent)
- CSF2RB (colony stimulating factor 2 receptor subunit beta): surfactant metabolism dysfunction, pulmonary, 5 (OMIM:614370, 1/1)
- TGFBR2 (transforming growth factor beta receptor 2): Familial thoracic aortic aneurysm and aortic dissection (ORPHA:91387, frequent)
- DES (desmin): Familial isolated dilated cardiomyopathy (ORPHA:154, frequent)
- RPL3L (ribosomal protein L3 like): Familial isolated dilated cardiomyopathy (ORPHA:154, frequent)
- TBX20 (T-box transcription factor 20): Atrial septal defect, ostium secundum type (ORPHA:99103, frequent)
- FOXE3 (forkhead box E3): Familial thoracic aortic aneurysm and aortic dissection (ORPHA:91387, frequent)
- SCN5A (sodium voltage-gated channel alpha subunit 5): Familial isolated dilated cardiomyopathy (ORPHA:154, frequent)
- FAM13A (family with sequence similarity 13 member A): Idiopathic pulmonary fibrosis (ORPHA:2032, frequent)
- DNA2 (DNA replication helicase/nuclease 2): mitochondrial DNA deletion syndrome with progressive myopathy (OMIM:615156, 2/4); DNA2-related mitochondrial DNA deletion syndrome (ORPHA:352470, frequent)
- NUMA1 (nuclear mitotic apparatus protein 1): Acute promyelocytic leukemia (ORPHA:520, frequent)
- TCAP (titin-cap): Familial isolated dilated cardiomyopathy (ORPHA:154, frequent)
- LDB3 (LIM domain binding 3): Familial isolated dilated cardiomyopathy (ORPHA:154, frequent)
- PML (PML nuclear body scaffold): Acute promyelocytic leukemia (ORPHA:520, frequent)
- ELN (elastin): Familial thoracic aortic aneurysm and aortic dissection (ORPHA:91387, frequent)
- SLC25A4 (solute carrier family 25 member 4): Autosomal dominant progressive external ophthalmoplegia (ORPHA:254892, occasional)
- EFEMP2 (EGF-like fibulin extracellular matrix protein 2): Familial thoracic aortic aneurysm and aortic dissection (ORPHA:91387, frequent)
- FASTKD2 (FASTK mitochondrial RNA regulator 2): mitochondrial complex IV deficiency, nuclear type 1 (OMIM:220110)
- COL13A1 (collagen type XIII alpha 1 chain): Synaptic congenital myasthenic syndrome (ORPHA:98915, very rare)
- LMNA (lamin A/C): Familial isolated dilated cardiomyopathy (ORPHA:154, frequent); Emery-Dreifuss muscular dystrophy 2, autosomal dominant (OMIM:181350, 1/1); Hutchinson-Gilford progeria syndrome (ORPHA:740, frequent)
- ACTC1 (actin alpha cardiac muscle 1): Atrial septal defect, ostium secundum type (ORPHA:99103, frequent); Familial isolated dilated cardiomyopathy (ORPHA:154, frequent)
- PARN (poly(A)-specific ribonuclease): Idiopathic pulmonary fibrosis (ORPHA:2032, frequent)
- PSEN1 (presenilin 1): Familial isolated dilated cardiomyopathy (ORPHA:154, frequent)
- LMOD2 (leiomodin 2): Familial isolated dilated cardiomyopathy (ORPHA:154, frequent)
- MYPN (myopalladin): Familial isolated dilated cardiomyopathy (ORPHA:154, frequent)
- ZMPSTE24 (zinc metallopeptidase STE24): Hutchinson-Gilford progeria syndrome (ORPHA:740, frequent)
- MT-TS1 (mitochondrially encoded tRNA serine 1 (UCN)): mitochondrial complex IV deficiency, nuclear type 1 (OMIM:220110)
- SFTPC (surfactant protein C): interstitial lung disease 2 (OMIM:178500); Idiopathic pulmonary fibrosis (ORPHA:2032, frequent)
- TERC (telomerase RNA component): interstitial lung disease 2 (OMIM:178500); Idiopathic pulmonary fibrosis (ORPHA:2032, frequent)
- BAG3 (BAG cochaperone 3): Familial isolated dilated cardiomyopathy (ORPHA:154, frequent)
- MT-TN (mitochondrially encoded tRNA asparagine): mitochondrial complex IV deficiency, nuclear type 1 (OMIM:220110)
- GATA4 (GATA binding protein 4): Atrial septal defect, ostium secundum type (ORPHA:99103, frequent)
- NPM1 (nucleophosmin 1): Acute promyelocytic leukemia (ORPHA:520, frequent)
- ZBTB16 (zinc finger and BTB domain containing 16): Acute promyelocytic leukemia (ORPHA:520, frequent)
- PRKG1 (protein kinase cGMP-dependent 1): Familial thoracic aortic aneurysm and aortic dissection (ORPHA:91387, frequent)
- TGFB2 (transforming growth factor beta 2): Familial thoracic aortic aneurysm and aortic dissection (ORPHA:91387, frequent)
- POLG2 (DNA polymerase gamma 2, accessory subunit): Autosomal dominant progressive external ophthalmoplegia (ORPHA:254892, occasional)
- TWNK (twinkle mtDNA helicase): Autosomal dominant progressive external ophthalmoplegia (ORPHA:254892, occasional)
- DMD (dystrophin): Familial isolated dilated cardiomyopathy (ORPHA:154, frequent)
- TTN (titin): Familial isolated dilated cardiomyopathy (ORPHA:154, frequent)
- TRMT5 (tRNA methyltransferase 5): combined oxidative phosphorylation defect type 26 (OMIM:616539, 2/2)
- TBL1XR1 (TBL1X/Y related 1): Acute promyelocytic leukemia (ORPHA:520, frequent)
- POLG (DNA polymerase gamma, catalytic subunit): Autosomal dominant progressive external ophthalmoplegia (ORPHA:254892, occasional)
- RAF1 (Raf-1 proto-oncogene, serine/threonine kinase): Familial isolated dilated cardiomyopathy (ORPHA:154, frequent)
- AGR2 (anterior gradient 2, protein disulphide isomerase family member): respiratory infections, recurrent, and failure to thrive with or without diarrhea (OMIM:620233, 1/13)
- MYH6 (myosin heavy chain 6): Atrial septal defect, ostium secundum type (ORPHA:99103, frequent); Familial isolated dilated cardiomyopathy (ORPHA:154, frequent)
- GET3 (guided entry of tail-anchored proteins factor 3, ATPase): Familial isolated dilated cardiomyopathy (ORPHA:154, frequent)
- HEY2 (hes related family bHLH transcription factor with YRPW motif 2): Familial thoracic aortic aneurysm and aortic dissection (ORPHA:91387, frequent)
- TNNC1 (troponin C1, slow skeletal and cardiac type): Familial isolated dilated cardiomyopathy (ORPHA:154, frequent); hypertrophic cardiomyopathy 13 (OMIM:613243, 1/1)
- FLNC (filamin C): Familial isolated dilated cardiomyopathy (ORPHA:154, frequent)
- COLQ (collagen like tail subunit of asymmetric acetylcholinesterase): Synaptic congenital myasthenic syndrome (ORPHA:98915, very rare)
- PLN (phospholamban): Familial isolated dilated cardiomyopathy (ORPHA:154, frequent)
- SFTPA1 (surfactant protein A1): Idiopathic pulmonary fibrosis (ORPHA:2032, frequent)
- TGFB3 (transforming growth factor beta 3): Familial thoracic aortic aneurysm and aortic dissection (ORPHA:91387, frequent)
- GATA6 (GATA binding protein 6): Atrial septal defect, ostium secundum type (ORPHA:99103, frequent)
- SMAD4 (SMAD family member 4): Familial thoracic aortic aneurysm and aortic dissection (ORPHA:91387, frequent)
- DSG2 (desmoglein 2): Familial isolated dilated cardiomyopathy (ORPHA:154, frequent)
- LAMA4 (laminin subunit alpha 4): Familial isolated dilated cardiomyopathy (ORPHA:154, frequent)
- GYS1 (glycogen synthase 1): Glycogen storage disease due to muscle and heart glycogen synthase deficiency (ORPHA:137625, very frequent)
- DPP9 (dipeptidyl peptidase 9): Idiopathic pulmonary fibrosis (ORPHA:2032, frequent)
- RARA (retinoic acid receptor alpha): Acute promyelocytic leukemia (ORPHA:520, frequent)
- GATAD1 (GATA zinc finger domain containing 1): Familial isolated dilated cardiomyopathy (ORPHA:154, frequent)
- COX10 (cytochrome c oxidase assembly factor heme A:farnesyltransferase COX10): mitochondrial complex IV deficiency, nuclear type 1 (OMIM:220110)
- TLL1 (tolloid like 1): Atrial septal defect, ostium secundum type (ORPHA:99103, frequent); Atrial septal defect, ostium primum type (ORPHA:99106, frequent)
- ACTN2 (actinin alpha 2): Familial isolated dilated cardiomyopathy (ORPHA:154, frequent)
- ENG (endoglin): telangiectasia, hereditary hemorrhagic, type 1 (OMIM:187300)
- FHL2 (four and a half LIM domains 2): Familial isolated dilated cardiomyopathy (ORPHA:154, frequent)
- RTEL1 (regulator of telomere elongation helicase 1): Idiopathic pulmonary fibrosis (ORPHA:2032, frequent)
- ABCA3 (ATP binding cassette subfamily A member 3): Idiopathic pulmonary fibrosis (ORPHA:2032, frequent); interstitial lung disease due to ABCA3 deficiency (OMIM:610921)
- TGFBR1 (transforming growth factor beta receptor 1): Familial thoracic aortic aneurysm and aortic dissection (ORPHA:91387, frequent)
- JPH2 (junctophilin 2): Familial isolated dilated cardiomyopathy (ORPHA:154, frequent)
- PLEC (plectin): Plectin-related limb-girdle muscular dystrophy R17 (ORPHA:254361, very rare)
- TXNRD2 (thioredoxin reductase 2): Familial isolated dilated cardiomyopathy (ORPHA:154, frequent)
- MYH11 (myosin heavy chain 11): Familial aortic dissection (ORPHA:229, frequent); Familial thoracic aortic aneurysm and aortic dissection (ORPHA:91387, frequent)
- MYLK (myosin light chain kinase): Familial thoracic aortic aneurysm and aortic dissection (ORPHA:91387, frequent)
- NKX2-5 (NK2 homeobox 5): Atrial septal defect, ostium secundum type (ORPHA:99103, frequent)
- IRF2BP2 (interferon regulatory factor 2 binding protein 2): Acute promyelocytic leukemia (ORPHA:520, frequent)
- SLC34A2 (solute carrier family 34 member 2): Pulmonary alveolar microlithiasis (ORPHA:60025, occasional)
- COX6B1 (cytochrome c oxidase subunit 6B1): mitochondrial complex IV deficiency, nuclear type 1 (OMIM:220110)
- CYB5R3 (cytochrome b5 reductase 3): methemoglobinemia due to deficiency of methemoglobin reductase (OMIM:250800); Autosomal recessive methemoglobinemia (ORPHA:621, frequent)
- NABP1 (nucleic acid binding protein 1): Acute promyelocytic leukemia (ORPHA:520, frequent)
- FIP1L1 (factor interacting with PAPOLA and CPSF1): Acute promyelocytic leukemia (ORPHA:520, frequent)
- SCO1 (synthesis of cytochrome C oxidase 1): mitochondrial complex IV deficiency, nuclear type 1 (OMIM:220110)
- SFTPA2 (surfactant protein A2): interstitial lung disease 2 (OMIM:178500); Idiopathic pulmonary fibrosis (ORPHA:2032, frequent)
- SMAD2 (SMAD family member 2): Familial thoracic aortic aneurysm and aortic dissection (ORPHA:91387, frequent)
- SGCD (sarcoglycan delta): Familial isolated dilated cardiomyopathy (ORPHA:154, frequent)
- TPM1 (tropomyosin 1): Familial isolated dilated cardiomyopathy (ORPHA:154, frequent)
- STN1 (STN1 subunit of CST complex): Idiopathic pulmonary fibrosis (ORPHA:2032, frequent)
- NEXN (nexilin F-actin binding protein): Familial isolated dilated cardiomyopathy (ORPHA:154, frequent)
- PIEZO2 (piezo type mechanosensitive ion channel component 2): arthrogryposis- oculomotor limitation-electroretinal anomalies syndrome (OMIM:108145, 3/3)
- FKTN (fukutin): Familial isolated dilated cardiomyopathy (ORPHA:154, frequent)
- JAK2 (Janus kinase 2): primary familial polycythemia due to EPO receptor mutation (OMIM:133100)
- SMAD3 (SMAD family member 3): Familial thoracic aortic aneurysm and aortic dissection (ORPHA:91387, frequent)
- SH2B3 (SH2B adaptor protein 3): primary familial polycythemia due to EPO receptor mutation (OMIM:133100)
- TAF1A (TATA-box binding protein associated factor, RNA polymerase I subunit A): Familial isolated dilated cardiomyopathy (ORPHA:154, frequent)
- ATP11A (ATPase phospholipid transporting 11A): Idiopathic pulmonary fibrosis (ORPHA:2032, frequent)
- TACO1 (translational activator of cytochrome c oxidase I): mitochondrial complex IV deficiency, nuclear type 1 (OMIM:220110)
- CSRP3 (cysteine and glycine rich protein 3): Familial isolated dilated cardiomyopathy (ORPHA:154, frequent)
- TAFAZZIN (tafazzin, phospholipid-lysophospholipid transacylase): Familial isolated dilated cardiomyopathy (ORPHA:154, frequent)
- COX15 (cytochrome c oxidase assembly factor COX15): mitochondrial complex IV deficiency, nuclear type 1 (OMIM:220110)
- LOX (lysyl oxidase): Familial thoracic aortic aneurysm and aortic dissection (ORPHA:91387, frequent)
- EPOR (erythropoietin receptor): primary familial polycythemia due to EPO receptor mutation (OMIM:133100); Primary familial and congenital erythrocytosis (ORPHA:90042, occasional)
- ANKRD1 (ankyrin repeat domain 1): Familial isolated dilated cardiomyopathy (ORPHA:154, frequent)
- FBN1 (fibrillin 1): Familial thoracic aortic aneurysm and aortic dissection (ORPHA:91387, frequent)
- CITED2 (Cbp/p300 interacting transactivator with ED-rich tail 2): Atrial septal defect, ostium secundum type (ORPHA:99103, frequent); Atrial septal defect, sinus venosus type (ORPHA:99105, frequent)
- PRDM16 (PR/SET domain 16): Familial isolated dilated cardiomyopathy (ORPHA:154, frequent)
- SCO2 (synthesis of cytochrome C oxidase 2): mitochondrial complex IV deficiency, nuclear type 1 (OMIM:220110)
- SURF1 (SURF1 cytochrome c oxidase assembly factor): mitochondrial complex IV deficiency, nuclear type 1 (OMIM:220110)
- SOX17 (SRY-box transcription factor 17): primary pulmonary hypertension 7 (OMIM:621248, 3/5)
- THSD4 (thrombospondin type 1 domain containing 4): Familial thoracic aortic aneurysm and aortic dissection (ORPHA:91387, frequent)
- CRYAB (crystallin alpha B): Familial isolated dilated cardiomyopathy (ORPHA:154, frequent)
- EIF2AK4 (eukaryotic translation initiation factor 2 alpha kinase 4): Pulmonary capillary hemangiomatosis (ORPHA:199241, frequent)
- RRM2B (ribonucleotide reductase regulatory TP53 inducible subunit M2B): Autosomal dominant progressive external ophthalmoplegia (ORPHA:254892, occasional)
- TERT (telomerase reverse transcriptase): interstitial lung disease 2 (OMIM:178500); Idiopathic pulmonary fibrosis (ORPHA:2032, frequent)
- TNNI3 (troponin I3, cardiac type): Familial isolated dilated cardiomyopathy (ORPHA:154, frequent)
- DSP (desmoplakin): Familial isolated dilated cardiomyopathy (ORPHA:154, frequent); Idiopathic pulmonary fibrosis (ORPHA:2032, frequent)
- CYB5A (cytochrome b5 type A): Autosomal recessive methemoglobinemia (ORPHA:621, frequent)
- MUC5B (mucin 5B, oligomeric mucus/gel-forming): interstitial lung disease 2 (OMIM:178500); Idiopathic pulmonary fibrosis (ORPHA:2032, frequent)
- CAP2 (cyclase associated actin cytoskeleton regulatory protein 2): Familial isolated dilated cardiomyopathy (ORPHA:154, frequent)
- HAND2 (heart and neural crest derivatives expressed 2): Familial isolated dilated cardiomyopathy (ORPHA:154, frequent)
- MFAP5 (microfibril associated protein 5): Familial thoracic aortic aneurysm and aortic dissection (ORPHA:91387, frequent)
- LAMB2 (laminin subunit beta 2): Synaptic congenital myasthenic syndrome (ORPHA:98915, very rare)
- SDHA (succinate dehydrogenase complex flavoprotein subunit A): Familial isolated dilated cardiomyopathy (ORPHA:154, frequent)
- ACADM (acyl-CoA dehydrogenase medium chain): Medium chain acyl-CoA dehydrogenase deficiency (ORPHA:42, occasional)
- DOLK (dolichol kinase): Familial isolated dilated cardiomyopathy (ORPHA:154, frequent)
- BAG5 (BAG cochaperone 5): Familial isolated dilated cardiomyopathy (ORPHA:154, frequent)
- VCL (vinculin): Familial isolated dilated cardiomyopathy (ORPHA:154, frequent); hypertrophic cardiomyopathy 15 (OMIM:613255, 2/2)
- TMPO (thymopoietin): Familial isolated dilated cardiomyopathy (ORPHA:154, frequent)
- COA8 (cytochrome c oxidase assembly factor 8): Non-progressive predominantly posterior cavitating leukoencephalopathy with peripheral neuropathy (ORPHA:436271, frequent)
- PYGM (glycogen phosphorylase, muscle associated): Glycogen storage disease due to muscle glycogen phosphorylase deficiency (ORPHA:368, occasional)
- ABCC9 (ATP binding cassette subfamily C member 9): Familial isolated dilated cardiomyopathy (ORPHA:154, frequent)
- NEB (nebulin): Autosomal recessive distal nebulin myopathy (ORPHA:399103, occasional)
- VEZF1 (vascular endothelial zinc finger 1): Familial isolated dilated cardiomyopathy (ORPHA:154, frequent)
- GYG1 (glycogenin 1): Glycogen storage disease with severe cardiomyopathy due to glycogenin deficiency (ORPHA:263297, frequent)
- MYL3 (myosin light chain 3): hypertrophic cardiomyopathy 8 (OMIM:608751)
- MAT2A (methionine adenosyltransferase 2A): Familial thoracic aortic aneurysm and aortic dissection (ORPHA:91387, frequent)
- TNNT2 (troponin T2, cardiac type): Familial isolated dilated cardiomyopathy (ORPHA:154, frequent)
- PPCS (phosphopantothenoylcysteine synthetase): Familial isolated dilated cardiomyopathy (ORPHA:154, frequent)
- PSEN2 (presenilin 2): Familial isolated dilated cardiomyopathy (ORPHA:154, frequent)
- MYBPC3 (myosin binding protein C3): Familial isolated dilated cardiomyopathy (ORPHA:154, frequent)
- RBM20 (RNA binding motif protein 20): Familial isolated dilated cardiomyopathy (ORPHA:154, frequent)
- STAT5B (signal transducer and activator of transcription 5B): Acute promyelocytic leukemia (ORPHA:520, frequent)
- NRAP (nebulin related anchoring protein): Familial isolated dilated cardiomyopathy (ORPHA:154, frequent)
- PRKAR1A (protein kinase cAMP-dependent type I regulatory subunit alpha): Familial atrial myxoma (ORPHA:615, frequent); Acute promyelocytic leukemia (ORPHA:520, frequent)
- MYH7 (myosin heavy chain 7): Familial isolated dilated cardiomyopathy (ORPHA:154, frequent); myopathy, myosin storage, autosomal recessive (OMIM:255160, 2/3)
- STAT3 (signal transducer and activator of transcription 3): Acute promyelocytic leukemia (ORPHA:520, frequent)
